saccharopine dehydrogenase (NAD+, L-glutamate-forming) activity
Xenopus laevis, Gene Ontology annotations

Catalysis of the reaction: L-saccharopine + H2O + NAD+ = L-glutamate + allysine + H+ + NADH.

Identifier: GO:0047131
Parent terms: is a saccharopine dehydrogenase activity
Aspect: molecular function
Evidence codes: IEA electronic annotation; ISS sequence or structural similarity

Genes annotated directly (1):
- aass.L (aminoadipate-semialdehyde synthase L homeolog): enables, IEA; ISS
